Cell type: Cancer stem cell, Undefined, Leukemia
Species: Homo sapiens
Database: CellMarker 2.0
Papers: [Construction of hybridoma cells with IL1RAP as a new marker for leukemia stem cells and detection of its monoclonal antibody]. Zhongguo shi yan xue ye xue za zhi 2013 (PMID 24370017) | The low chamber pancreatic cancer cells had stem-like characteristics in modified transwell system: is it a novel method to identify and enrich cancer stem-like cells?. BioMed research international 2014 (PMID 24689055) | [Preparation and Assessment of IL1RAP Monoclonal Antibody]. Zhongguo shi yan xue ye xue za zhi 2015 (PMID 26314426) | Therapies targeting cancer stem cells: Current trends and future challenges. World journal of stem cells 2015 (PMID 26516409) | Novel approach to target cancer stem cells for therapy. Medical hypotheses 2015 (PMID 26611661) | Cancer stem cells: An insight. Journal of oral and maxillofacial pathology : JOMFP 2018 (PMID 29391738)
Tissue: Undefined
Condition: Leukemia

Marker genes (21):
- Musashi-2: company (PMID )
- IL1RAP (interleukin 1 receptor accessory protein): experiment (PMID 24370017, 26314426)
- IL3RA (interleukin 3 receptor subunit alpha): reported as CD123; company (PMID ); experiment (PMID 26611661)
- CD7 (CD7 molecule): experiment (PMID 26611661)
- KIT (KIT proto-oncogene, receptor tyrosine kinase): reported as CD117; company (PMID ); experiment (PMID 26611661)
- CD38 (CD38 molecule): company (PMID ); experiment (PMID 24689055, 26611661); review (PMID 26516409, 29391738)
- GLI2 (GLI family zinc finger 2): company (PMID )
- CD47 (CD47 molecule): company (PMID ); review (PMID 26516409)
- GLI1 (GLI family zinc finger 1): company (PMID )
- IL2RA (interleukin 2 receptor subunit alpha): reported as CD25; review (PMID 26516409)
- CD34 (CD34 molecule): company (PMID ); experiment (PMID 24689055, 26611661); review (PMID 26516409, 29391738)
- HAVCR2 (hepatitis A virus cellular receptor 2): reported as TIM3; review (PMID 26516409)
- BMI1 (BMI1 proto-oncogene, polycomb ring finger): company (PMID )
- CLEC12A (C-type lectin domain family 12 member A): company (PMID )
- FCGR2A (Fc gamma receptor IIa): reported as CD32; review (PMID 26516409)
- 1HLA: experiment (PMID 26611661)
- THY1 (Thy-1 cell surface antigen): reported as CD90; experiment (PMID 26611661)
- CD44 (CD44 molecule (IN blood group)): company (PMID )
- CCL1 (C-C motif chemokine ligand 1): review (PMID 26516409)
- DR: experiment (PMID 26611661)
- CD96 (CD96 molecule): company (PMID ); review (PMID 26516409)
